Gene set: uteri
Species: Homo sapiens
Database: Harmonizome dataset GeneRIF Biological Term Annotations
Set type: biological term
Association: gene-biological term associations from literature-supported statements describing functions of genes
Measurement: association by literature curation

Genes (13):
AQP1, AQP5, AVPR1A, B3GNT8, BDKRB2, ERBB2, ESR1, GSTM1, GSTT1, INHBB, MUC16, OXTR, RPSA
